# increased myeloid cell number in bone marrow

Organism: Mus musculus
Source: Mouse Genome Informatics, Mammalian Phenotype annotations of single-gene genotypes

increase in the number of CD45+ CD11b+ GR1- myeloid cells in the bone marrow

Genes whose perturbation gives this phenotype (4):
- Ninl (ninein-like): Ninl<tm2a(EUCOMM)Wtsi>/Ninl<tm2a(EUCOMM)Wtsi> PMID:24652767
- Chordc1 (cysteine and histidine rich domain containing 1): Chordc1<tm1Mbra>/Chordc1<+> PMID:25678499
- Ociad1 (OCIA domain containing 1): Ociad1<tm1.1Msin>/Ociad1<tm1.1Msin> PMID:30952670
- Tnfaip3 (tumor necrosis factor, alpha-induced protein 3): Tnfaip3<tm1.1Gho>/Tnfaip3<tm1.1Gho> PMID:24878851

Identifier: MP:0013415
Parent terms: is a abnormal myeloid cell number in bone marrow; is a increased myeloid cell number
